transcription preinitiation complex
Danio rerio, Gene Ontology annotations

A protein-DNA complex composed of proteins binding promoter DNA to form the transcriptional preinitiation complex (PIC), the formation of which is a prerequisite for transcription.

Identifier: GO:0097550
Synonyms: DNA-templated transcriptional preinitiation complex; transcriptional pre-initiation complex; transcriptional preinitiation complex
Parent terms: is a protein-DNA complex
Aspect: cellular component
Evidence codes: IBA biological aspect of ancestor; IEA electronic annotation; ISS sequence or structural similarity

Genes annotated directly (5):
- brf2 (BRF2 general transcription factor IIIB subunit): part of, IBA
- ercc3 (ERCC excision repair 3, TFIIH core complex helicase subunit): part of, IBA
- rpap2 (RNA polymerase II associated protein 2): part of, ISS
- rprd1b (regulation of nuclear pre-mRNA domain containing 1B): part of, IEA
- slc30a8 (solute carrier family 30 member 8): part of, IEA
